Organism: Drosophila melanogaster
Source: Alliance of Genome Resources curated wild-type expression (part 1 of 2)
Further genes annotated only to more specific terms: 316

Genes expressed here (481):
- 14-3-3zeta (14-3-3zeta): (embryonic stage, in situ reporter)
- Aatf: (embryonic stage 15, RNA in situ); (embryonic stage 14, RNA in situ); 2 more
- Acadvl: (embryonic stage 13, RNA in situ); (embryonic stage 15, RNA in situ); 2 more
- Act57B: (embryonic stage 16, in situ reporter) PMID:11744367; (embryonic stage 15, in situ reporter) PMID:11744367; 9 more
- Act87E: (embryonic stage 16, RNA in situ); (embryonic stage 14, RNA in situ); 2 more
- Actn: (embryonic stage 14, RNA in situ); (embryonic stage 13, RNA in situ); 2 more
- Adgf-A: (embryonic stage 14, RNA in situ); (embryonic stage 16, RNA in situ); 2 more
- AGBE: (embryonic stage 14, RNA in situ); (embryonic stage 16, RNA in situ); 2 more
- Ahcy: (embryonic stage 13, RNA in situ); (embryonic stage 15, RNA in situ); 2 more
- Ak2: (embryonic stage 13, RNA in situ); (embryonic stage 15, RNA in situ); 2 more
- alpha-Est2: (embryonic stage 15, RNA in situ); (embryonic stage 16, RNA in situ); 2 more
- alphaTub67C (alpha-Tubulin at 67C): (embryonic stage 15, RNA in situ); (embryonic stage 14, RNA in situ); 2 more
- alphaTub85E: (embryonic stage 16, RNA in situ); (embryonic stage 13, RNA in situ); 5 more
- Amph (Amphiphysin): (third instar larval stage, immunohistochemistry) PMID:11733051; (third instar larval stage, western) PMID:11733051
- anox: (embryonic stage 15, RNA in situ); (embryonic stage 16, RNA in situ); 2 more
- Antp: (embryonic stage 17, RNA in situ) PMID:1976090; (embryonic stage 16, RNA in situ) PMID:1976090; 1 more
- ap: (embryonic stage 14, RNA in situ); (embryonic stage 16, RNA in situ); 2 more
- AP-2alpha: (embryonic stage 16, immunohistochemistry) PMID:9285813
- app: (embryonic stage, RNA in situ) PMID:18719403
- Argk1: (embryonic stage 14, RNA in situ); (embryonic stage 15, RNA in situ); 2 more
- ArgRS: (embryonic stage 15, RNA in situ); (embryonic stage 16, RNA in situ); 2 more
- Arpc1: (embryonic stage 16, RNA in situ); (embryonic stage 15, RNA in situ); 2 more
- Asph: (embryonic stage 15, RNA in situ); (embryonic stage 16, RNA in situ); 2 more
- atl: (third instar larval stage, immunohistochemistry) PMID:17030474
- ATPsynC: (embryonic stage 16, RNA in situ); (embryonic stage 15, RNA in situ); 2 more
- ATPsynD: (embryonic stage 13, RNA in situ); (embryonic stage 14, RNA in situ); 2 more
- ATPsynF: (embryonic stage 15, RNA in situ); (embryonic stage 14, RNA in situ); 2 more
- ATPsynG: (embryonic stage 14, RNA in situ); (embryonic stage 15, RNA in situ); 2 more
- ATPsynO: (embryonic stage 14, RNA in situ); (embryonic stage 13, RNA in situ); 2 more
- Atxn7: (embryonic stage 14, RNA in situ); (embryonic stage 15, RNA in situ); 2 more
- awd: (embryonic stage 14, RNA in situ); (embryonic stage 15, RNA in situ); 2 more
- bap: (embryonic stage 16, RNA in situ); (embryonic stage 14, RNA in situ); 2 more
- beta-Spec: (embryonic stage 16, immunohistochemistry) PMID:7925008; (embryonic stage, RNA in situ) PMID:7925008
- betaTub60D: (embryonic stage 16, immunohistochemistry) PMID:22306378; (embryonic stage 15, RNA in situ); 7 more
- bic: (late embryonic stage, RNA in situ) PMID:10631177
- BigH1 (Histone H1 variant BigH1): (embryonic stage 16, RNA in situ); (embryonic stage 13, RNA in situ); 2 more
- blow (blown fuse): (embryonic stage 16, RNA in situ); (embryonic stage 15, RNA in situ); 2 more
- bs: (embryonic stage 16, RNA in situ); (embryonic stage 16, RNA in situ) PMID:7600954; 7 more
- bt: (embryonic stage 16, RNA in situ); (embryonic stage 14, RNA in situ); 2 more
- Btk: (embryonic stage 16, RNA in situ); (embryonic stage 14, RNA in situ); 2 more
- by: (embryonic stage 17, RNA in situ) PMID:15030759; (embryonic stage 16, RNA in situ) PMID:15030759
- bys (by S6): (embryonic stage 14, RNA in situ); (embryonic stage 16, RNA in situ); 2 more
- C3G: (embryonic stage, RNA in situ) PMID:20209136
- cact: (prepupal stage P3, immunohistochemistry) PMID:10192771; (third instar larval stage L2, immunohistochemistry) PMID:10192771; 4 more
- Cadps: (embryonic stage 14, RNA in situ); (embryonic stage 13, RNA in situ); 2 more
- CAP (CAP): (embryonic stage 16, immunohistochemistry) PMID:23293294
- caps: (wandering third instar larval stage, in situ reporter)
- CASK: (wandering third instar larval stage, immunohistochemistry) PMID:19379781
- Cchl (Cytochrome c heme lyase): (embryonic stage 14, RNA in situ); (embryonic stage 13, RNA in situ); 2 more
- CCT1: (embryonic stage 16, RNA in situ); (embryonic stage 14, RNA in situ); 2 more
- CCT3: (embryonic stage 14, RNA in situ); (embryonic stage 13, RNA in situ); 2 more
- CCT4: (embryonic stage 13, RNA in situ); (embryonic stage 15, RNA in situ); 2 more
- CCT6 (Chaperonin containing TCP1 subunit 6): (embryonic stage 13, RNA in situ); (embryonic stage 15, RNA in situ); 2 more
- cdm: (third instar larval stage, in situ reporter) PMID:19403829
- Cf2: (embryonic stage 14, RNA in situ); (embryonic stage 17, immunohistochemistry) PMID:12204268; 4 more
- CG10214: (embryonic stage 16, RNA in situ); (embryonic stage 13, RNA in situ); 2 more
- CG10286: (embryonic stage 14, RNA in situ); (embryonic stage 16, RNA in situ); 2 more
- CG10428: (embryonic stage 15, RNA in situ); (embryonic stage 16, RNA in situ); 2 more
- CG10462: (embryonic stage 13, RNA in situ); (embryonic stage 15, RNA in situ); 2 more
- CG10479: (embryonic stage 16, RNA in situ); (embryonic stage 14, RNA in situ); 2 more
- CG10565: (embryonic stage 15, RNA in situ); (embryonic stage 14, RNA in situ); 2 more
- CG10654: (embryonic stage 15, RNA in situ); (embryonic stage 16, RNA in situ); 2 more
- CG11158: (embryonic stage 14, RNA in situ); (embryonic stage 16, RNA in situ); 2 more
- CG11267: (embryonic stage 13, RNA in situ); (embryonic stage 15, RNA in situ); 2 more
- CG11417: (embryonic stage 14, RNA in situ); (embryonic stage 15, RNA in situ); 2 more
- CG11444: (embryonic stage 16, RNA in situ); (embryonic stage 15, RNA in situ); 2 more
- CG11474: (embryonic stage 14, RNA in situ); (embryonic stage 15, RNA in situ); 2 more
- CG11523: (embryonic stage 15, RNA in situ); (embryonic stage 16, RNA in situ); 2 more
- CG11555: (embryonic stage 15, RNA in situ); (embryonic stage 14, RNA in situ); 2 more
- CG11583: (embryonic stage 15, RNA in situ); (embryonic stage 13, RNA in situ); 2 more
- CG11617: (embryonic stage 14, RNA in situ); (embryonic stage 13, RNA in situ); 2 more
- CG11658: (embryonic stage 13, RNA in situ); (embryonic stage 15, RNA in situ); 2 more
- CG12576: (embryonic stage 14, RNA in situ); (embryonic stage 13, RNA in situ); 2 more
- CG12909: (embryonic stage 16, RNA in situ); (embryonic stage 15, RNA in situ); 2 more
- CG13005: (embryonic stage 14, RNA in situ); (embryonic stage 15, RNA in situ); 2 more
- CG13124 (uncharacterized protein): (embryonic stage 15, RNA in situ); (embryonic stage 14, RNA in situ); 2 more
- CG13126: (embryonic stage 16, RNA in situ); (embryonic stage 15, RNA in situ); 2 more
- CG13949 (uncharacterized protein): (embryonic stage 15, RNA in situ); (embryonic stage 16, RNA in situ); 2 more
- CG14109 (uncharacterized protein): (embryonic stage 16, RNA in situ); (embryonic stage 15, RNA in situ); 2 more
- CG14207: (embryonic stage 13, RNA in situ); (embryonic stage 14, RNA in situ); 2 more
- CG14655: (embryonic stage 14, RNA in situ); (embryonic stage 13, RNA in situ); 2 more
- CG14687: (embryonic stage 16, RNA in situ); (embryonic stage 14, RNA in situ); 2 more
- CG1542: (embryonic stage 13, RNA in situ); (embryonic stage 14, RNA in situ); 2 more
- CG1572: (embryonic stage 15, RNA in situ); (embryonic stage 13, RNA in situ); 2 more
- CG1648: (embryonic stage 13, RNA in situ); (embryonic stage 14, RNA in situ); 2 more
- CG1671: (embryonic stage 14, RNA in situ); (embryonic stage 13, RNA in situ); 2 more
- CG1674: (embryonic stage 13, RNA in situ); (embryonic stage 16, RNA in situ); 2 more
- CG17032: (embryonic stage 14, RNA in situ); (embryonic stage 16, RNA in situ); 2 more
- CG17124: (embryonic stage 16, RNA in situ); (embryonic stage 15, RNA in situ); 2 more
- CG17752: (embryonic stage 16, RNA in situ); (embryonic stage 14, RNA in situ); 2 more
- CG17768: (embryonic stage 14, RNA in situ); (embryonic stage 16, RNA in situ); 2 more
- CG1785: (embryonic stage 14, RNA in situ); (embryonic stage 16, RNA in situ); 2 more
- CG18273: (embryonic stage 16, RNA in situ); (embryonic stage 13, RNA in situ); 2 more
- CG18754: (embryonic stage 15, RNA in situ); (embryonic stage 14, RNA in situ); 2 more
- CG1910: (embryonic stage 14, RNA in situ); (embryonic stage 16, RNA in situ); 2 more
- CG2121: (embryonic stage 16, RNA in situ) PMID:18056427; (embryonic stage 15, RNA in situ) PMID:18056427; 1 more
- CG2765: (third instar larval stage, in situ reporter)
- CG30460: (embryonic stage 15, RNA in situ); (embryonic stage 13, RNA in situ); 2 more
- CG32409: (embryonic stage 13, RNA in situ); (embryonic stage 16, RNA in situ); 2 more
- CG32500: (embryonic stage 14, RNA in situ); (embryonic stage 16, RNA in situ); 2 more
- CG32813: (embryonic stage 16, RNA in situ); (embryonic stage 14, RNA in situ); 2 more
- CG32857: (embryonic stage 15, RNA in situ); (embryonic stage 13, RNA in situ); 2 more
- CG33502: (embryonic stage 15, RNA in situ); (embryonic stage 14, RNA in situ); 2 more
- CG33521: (embryonic stage 15, RNA in situ); (embryonic stage 13, RNA in situ); 2 more
- CG3376: (embryonic stage 13, RNA in situ); (embryonic stage 15, RNA in situ); 2 more
- CG3420: (embryonic stage 16, RNA in situ); (embryonic stage 13, RNA in situ); 2 more
- CG34417: (embryonic stage 15, RNA in situ); (embryonic stage 14, RNA in situ); 2 more
- CG42319: (embryonic stage 13, RNA in situ); (embryonic stage 16, RNA in situ); 2 more
- CG4239: (embryonic stage 16, RNA in situ); (embryonic stage 15, RNA in situ); 2 more
- CG42507: (embryonic stage 13, RNA in situ); (embryonic stage 14, RNA in situ); 2 more
- CG42837: (embryonic stage 13, RNA in situ); (embryonic stage 16, RNA in situ); 2 more
- CG4364: (embryonic stage 14, RNA in situ); (embryonic stage 15, RNA in situ); 2 more
- CG44085: (embryonic stage 13, RNA in situ); (embryonic stage 16, RNA in situ); 2 more
- CG44838: (embryonic stage 16, RNA in situ); (embryonic stage 13, RNA in situ); 2 more
- CG4511: (embryonic stage 15, RNA in situ); (embryonic stage 14, RNA in situ); 2 more
- CG4945: (embryonic stage 15, RNA in situ); (embryonic stage 16, RNA in situ); 2 more
- CG4975: (embryonic stage 13, RNA in situ); (embryonic stage 14, RNA in situ); 2 more
- CG4984: (embryonic stage 13, RNA in situ); (embryonic stage 15, RNA in situ); 2 more
- CG5033: (embryonic stage 13, RNA in situ); (embryonic stage 16, RNA in situ); 2 more
- CG5080: (embryonic stage 13, RNA in situ); (embryonic stage 16, RNA in situ); 2 more
- CG5177: (embryonic stage 14, RNA in situ); (embryonic stage 13, RNA in situ); 2 more
- CG5254: (embryonic stage 14, RNA in situ); (embryonic stage 13, RNA in situ); 2 more
- CG5504: (embryonic stage 16, RNA in situ); (embryonic stage 14, RNA in situ); 2 more
- CG5641: (embryonic stage 14, RNA in situ); (embryonic stage 15, RNA in situ); 2 more
- CG5800: (embryonic stage 13, RNA in situ); (embryonic stage 14, RNA in situ); 2 more
- CG5886: (embryonic stage 14, RNA in situ); (embryonic stage 13, RNA in situ); 2 more
- CG5961 (uncharacterized protein): (embryonic stage 16, RNA in situ); (embryonic stage 13, RNA in situ); 2 more
- CG6106: (embryonic stage 16, RNA in situ); (embryonic stage 14, RNA in situ); 2 more
- CG6191: (embryonic stage 16, in situ reporter) PMID:12324946; (embryonic stage 15, in situ reporter) PMID:12324946; 3 more
- CG6429: (embryonic stage 14, RNA in situ); (embryonic stage 15, RNA in situ); 2 more
- CG6689: (embryonic stage 16, RNA in situ); (embryonic stage 15, RNA in situ); 2 more
- CG6724: (embryonic stage 16, RNA in situ); (embryonic stage 15, RNA in situ); 2 more
- CG6769: (embryonic stage 14, RNA in situ); (embryonic stage 16, RNA in situ); 2 more
- CG6891: (embryonic stage 13, RNA in situ); (embryonic stage 16, RNA in situ); 2 more
- CG6937: (embryonic stage 15, RNA in situ); (embryonic stage 14, RNA in situ); 2 more
- CG6972: (embryonic stage 16, RNA in situ); (embryonic stage 15, RNA in situ); 2 more
- CG7458: (embryonic stage 14, RNA in situ); (embryonic stage 15, RNA in situ); 2 more
- CG7841: (embryonic stage 15, RNA in situ); (embryonic stage 16, RNA in situ); 2 more
- CG8010: (embryonic stage 16, RNA in situ); (embryonic stage 15, RNA in situ); 2 more
- CG8173: (embryonic stage 16, RNA in situ); (embryonic stage 15, RNA in situ); 2 more
- CG8366: (embryonic stage 14, RNA in situ); (embryonic stage 15, RNA in situ); 2 more
- CG8519 (uncharacterized protein): (embryonic stage 14, RNA in situ); (embryonic stage 13, RNA in situ); 2 more
- CG8531: (embryonic stage 13, RNA in situ); (embryonic stage 15, RNA in situ); 2 more
- CG8635: (embryonic stage 16, RNA in situ); (embryonic stage 15, RNA in situ); 2 more
- CG8888 (uncharacterized protein): (embryonic stage 14, RNA in situ); (embryonic stage 16, RNA in situ); 2 more
- CG9281: (embryonic stage 14, RNA in situ); (embryonic stage 16, RNA in situ); 2 more
- CG9297: (embryonic stage 15, RNA in situ); (embryonic stage 13, RNA in situ); 2 more
- CG9330: (embryonic stage 14, RNA in situ); (embryonic stage 16, RNA in situ); 2 more
- CG9426: (embryonic stage 14, RNA in situ); (embryonic stage 15, RNA in situ); 2 more
- CG9485: (embryonic stage 15, RNA in situ); (embryonic stage 13, RNA in situ); 2 more
- CG9743: (embryonic stage 15, RNA in situ); (embryonic stage 16, RNA in situ); 2 more
- CG9799: (embryonic stage 13, RNA in situ); (embryonic stage 14, RNA in situ); 2 more
- Chchd2 (Coiled-coil-helix-coiled-coil-helix domain containing 2): (embryonic stage 13, RNA in situ); (embryonic stage 16, RNA in situ); 2 more
- Chchd3: (embryonic stage 13, RNA in situ); (embryonic stage 16, RNA in situ); 2 more
- cib: (embryonic stage 13, RNA in situ); (embryonic stage 15, RNA in situ); 2 more
- ClC-b: (larval stage, in situ reporter) PMID:28579255
- clu: (embryonic stage 16, RNA in situ); (embryonic stage 13, RNA in situ); 2 more
- cmb (combover): (embryonic stage 16, RNA in situ); (embryonic stage 13, RNA in situ); 2 more
- Cnb (Centrobin): (embryonic stage 16, RNA in situ); (embryonic stage 15, RNA in situ); 2 more
- conv: (embryonic stage 16, immunohistochemistry) PMID:18817735; (embryonic stage 17, immunohistochemistry) PMID:18817735
- corto: (wandering third instar larval stage, in situ reporter)
- COX5B (Cytochrome c oxidase subunit 5B): (embryonic stage 14, RNA in situ); (embryonic stage 16, RNA in situ); 2 more
- CR18166 (pseudo): (embryonic stage 16, RNA in situ); (embryonic stage 13, RNA in situ); 2 more
- CRMP: (third instar larval stage, in situ reporter) PMID:22649077
- crp: (larval stage, immunohistochemistry) PMID:25888431
- Cth: (embryonic stage 13, RNA in situ); (embryonic stage 15, RNA in situ); 2 more
- cuc: (wandering third instar larval stage, in situ reporter)
- Cyt-b5-r: (embryonic stage 16, RNA in situ) PMID:2549511
- Cyt-c1: (embryonic stage 13, RNA in situ); (embryonic stage 16, RNA in situ); 2 more
- DCP1: (embryonic stage 17, immunohistochemistry) PMID:23319346; (embryonic stage 16, immunohistochemistry) PMID:23319346
- Dg: (embryonic stage 16, RNA in situ); (embryonic stage 14, RNA in situ); 2 more
- DIP-gamma: (third instar larval stage, in situ reporter) PMID:26687361
- Dld: (embryonic stage 15, RNA in situ); (embryonic stage 13, RNA in situ); 2 more
- Dll: (wandering third instar larval stage, in situ reporter)
- dmGlut: (embryonic stage 17, RNA in situ) PMID:18255354
- Dp: (embryonic stage 14, RNA in situ); (embryonic stage 16, RNA in situ); 2 more
- drl: (embryonic stage 13, RNA in situ); (embryonic stage 15, RNA in situ); 2 more
- drongo: (embryonic stage 13, RNA in situ); (embryonic stage 15, RNA in situ); 2 more
- Dyb (Dystrobrevin): (embryonic stage, RNA in situ) PMID:15161095
- Dyrk2: (embryonic stage 14, RNA in situ); (embryonic stage 16, RNA in situ); 2 more
- Dys: (third instar larval stage, immunohistochemistry) PMID:16399704; (embryonic stage, RNA in situ) PMID:15161095
- Eb1: (embryonic stage 15, RNA in situ); (embryonic stage 13, RNA in situ); 2 more
- ebd1: (embryonic stage 13, RNA in situ); (embryonic stage 16, RNA in situ); 2 more
- eIF3g1: (embryonic stage 14, RNA in situ); (embryonic stage 15, RNA in situ); 2 more
- eIF4E1: (embryonic stage, RNA in situ) PMID:9065696
- emb: (embryonic stage, immunohistochemistry) PMID:10924475
- emei: (embryonic stage 13, RNA in situ); (embryonic stage 15, RNA in situ); 2 more
- esg: (embryonic stage, in situ reporter)
- ewg: (embryonic stage 13, RNA in situ); (embryonic stage 16, RNA in situ); 2 more
- exd: (embryonic stage 14, RNA in situ); (embryonic stage 13, RNA in situ); 2 more
- Exn: (embryonic stage 16, RNA in situ); (embryonic stage 14, RNA in situ); 2 more
- Fak: (embryonic stage 17, immunohistochemistry) PMID:10585440; (embryonic stage 16, immunohistochemistry) PMID:10585440
- fau: (embryonic stage 14, RNA in situ); (embryonic stage 16, RNA in situ); 2 more
- fbp: (embryonic stage 15, RNA in situ); (embryonic stage 14, RNA in situ); 2 more
- FipoQ: (embryonic stage 14, RNA in situ); (embryonic stage 13, RNA in situ); 2 more
- flr: (embryonic stage 14, RNA in situ); (embryonic stage 16, RNA in situ); 2 more
- Fmr1: (embryonic stage 17, immunohistochemistry) PMID:23319346; (embryonic stage 16, immunohistochemistry) PMID:23319346
- frac: (embryonic stage 15, RNA in situ); (embryonic stage 16, RNA in situ); 2 more
- Gabat: (embryonic stage 16, RNA in situ); (embryonic stage 15, RNA in situ); 2 more
- galectin: (embryonic stage 13, RNA in situ); (embryonic stage 14, RNA in situ); 2 more
- galene: (embryonic stage 13, RNA in situ); (embryonic stage 14, RNA in situ); 2 more
- Galphas: (embryonic stage 16, RNA in situ); (embryonic stage 15, RNA in situ); 2 more
- Gapdh1: (embryonic stage 15, RNA in situ); (embryonic stage 14, RNA in situ); 2 more
- Gar1: (embryonic stage 15, RNA in situ); (embryonic stage 16, RNA in situ); 2 more
- Gcat (Glycine C-acetyltransferase): (embryonic stage 15, RNA in situ); (embryonic stage 16, RNA in situ); 2 more
- gce: (wandering third instar larval stage, in situ reporter) PMID:28522854
- Git (G protein-coupled receptor kinase interacting ArfGAP): (embryonic stage 14, RNA in situ); (embryonic stage 13, RNA in situ); 2 more
- Gli: (embryonic stage 14, RNA in situ); (embryonic stage 15, RNA in situ); 2 more
- glob1: (embryonic stage 15, immunohistochemistry) PMID:26426154; (embryonic stage 16, immunohistochemistry) PMID:26426154; 1 more
- GluRIIA: (embryonic stage 16, RNA in situ) PMID:1681587; (embryonic stage 16, RNA in situ) PMID:8589428; 8 more
- GluRIIB: (embryonic stage 13, RNA in situ) PMID:9427247; (embryonic stage 12, RNA in situ) PMID:9427247; 5 more
- GluRIID: (embryonic stage 17(iii), RNA in situ) PMID:15788778; (embryonic stage 17(ii), RNA in situ) PMID:15788778; 5 more
- GluRIIE (Glutamate receptor IIE): (embryonic stage 17(i), RNA in situ) PMID:15788778; (embryonic stage 17(iii), RNA in situ) PMID:15788778; 5 more
- Glyp: (embryonic stage 15, RNA in situ); (embryonic stage 14, RNA in situ); 2 more
- Glys: (embryonic stage 15, RNA in situ); (embryonic stage 14, RNA in situ); 2 more
- Got1: (embryonic stage 14, RNA in situ); (embryonic stage 13, RNA in situ); 2 more
- Got2 (Glutamate oxaloacetate transaminase 2): (embryonic stage 16, RNA in situ); (embryonic stage 13, RNA in situ); 2 more
- Gp150: (embryonic stage 16, in situ reporter) PMID:12324943; (embryonic stage 15, in situ reporter) PMID:12324943
- Grip: (embryonic stage 15, RNA in situ); (embryonic stage 13, RNA in situ); 2 more
- Gs1: (embryonic stage 14, RNA in situ); (embryonic stage 13, RNA in situ); 2 more
- Gyc76C: (embryonic stage 17, RNA in situ) PMID:7706258; (embryonic stage 13, RNA in situ) PMID:23213443
- Gyg: (embryonic stage 15, RNA in situ); (embryonic stage 14, RNA in situ); 2 more
- haf: (embryonic stage 17, immunohistochemistry) PMID:18817735
- Hex-A: (embryonic stage 16, RNA in situ); (embryonic stage 13, RNA in situ); 2 more
- Hip14: (embryonic stage 15, RNA in situ); (embryonic stage, RNA in situ) PMID:18719403; 3 more
- hlk (hulk): (wandering third instar larval stage, in situ reporter)
- how: (embryonic stage 15, RNA in situ) PMID:9169854; (third instar larval stage, in situ reporter) PMID:16399704; 12 more
- Hr38: (third instar larval stage, RT-PCR) PMID:21084378
- Hsc70-5: (embryonic stage 16, RNA in situ); (embryonic stage 15, RNA in situ); 2 more
- Hsdl2: (embryonic stage 15, RNA in situ); (embryonic stage 14, RNA in situ); 2 more
- Hsp83: (embryonic stage 15, RNA in situ); (embryonic stage 14, RNA in situ); 2 more
- ics: (embryonic stage 15, RNA in situ); (embryonic stage 16, RNA in situ); 2 more
- Idh3a: (embryonic stage 13, RNA in situ); (embryonic stage 15, RNA in situ); 2 more
- Ilk: (embryonic stage 16, RNA in situ); (embryonic stage 15, RNA in situ); 2 more
- Ip259: (embryonic stage 15, RNA in situ); (embryonic stage 16, RNA in situ); 2 more
- Ip6k: (third instar larval stage, in situ reporter)
- jing: (embryonic stage 13, RNA in situ); (embryonic stage 15, RNA in situ); 2 more
- jp: (embryonic stage 14, RNA in situ); (embryonic stage 13, RNA in situ); 2 more
- kcc: (embryonic stage 14, RNA in situ); (embryonic stage 13, RNA in situ); 2 more

Structure: larval somatic muscle cell
Any muscle cell (FBbt:00005074) that is part of some larval somatic muscle (FBbt:00058297).
Identifier: FBbt:00000464
Synonyms: embryonic/larval skeletal muscle cell; embryonic/larval somatic muscle cell; larval skeletal muscle cell
Parent terms: is a somatic muscle cell; is a larval muscle cell; part of larval somatic muscle
Child terms with annotated genes: anterior spiracle retractor muscle cell (1); embryonic/larval hypodermal muscle cell (119); pharyngeal muscle cell (490); larval cardiac outflow muscle cell (2)
